microRNA set: RASA2-IT1
Species: Homo sapiens
Database: miEAA, NPInter mature

microRNAs (1):
hsa-miR-106a-3p
